Golgi membrane (GO:0000139)
Caenorhabditis elegans, WormEnrichr library GO Cellular Component AutoRIF

Set type: genes linked to the term through PubMed papers that mention both

Genes (115):
agef-1, ain-1, ajm-1, alg-1, algn-8, apa-2, apy-1, arf-1, cav-1, cccp-1, cdc-42, cdk-1, che-14, cog-1, cogc-1, cogc-3, crp-1, cyp-33E1, daf-16, daf-2, daf-6, dao-5, dkf-1, dma-1, dpy-23,
dyn-1, eat-17, emb-27, erm-1, exoc-8, gck-1, gcy-9, glp-1, glr-1, hgrs-1, hid-1, hpo-30, ifb-2, ipla-1, kri-1, let-23, let-413, lin-10, lin-3, lin-44, lit-1, lsd-1, maa-1, mig-14, mig-17,
mig-23, mrck-1, mtm-6, mtm-9, ncs-4, ncs-5, ncs-7, nhx-2, npr-1, ntp-1, par-6, pas-7, pept-1, pie-1, pkc-3, pst-2, rab-10, rab-5, rab-6.1, rab-6.2, rei-1, ribo-1, ric-19, rme-1, rme-2,
rme-8, rsd-3, samt-1, sax-7, sbp-1, scav-3, sec-23, sec-8, sel-2, sep-1, shl-1, smf-1, smf-2, smf-3, snb-1, snx-1, snx-3, spe-10, spe-9, sqv-7, sqv-8, srf-3, tbc-2, tbc-8, tgn-38,
toca-1, toca-2, txl-1, uda-1, unc-10, unc-101, unc-108, unc-16, unc-46, unc-47, vps-29, vps-35, vps-52, wve-1, ykt-6
